Organism: Homo sapiens
Source: miEAA, NPInter mature

microRNAs (35):
hsa-miR-103a-2-5p, hsa-miR-1231, hsa-miR-1282, hsa-miR-1283, hsa-miR-1537-3p, hsa-miR-202-3p, hsa-miR-20a-3p, hsa-miR-22-3p, hsa-miR-29b-1-5p, hsa-miR-29b-2-5p, hsa-miR-29c-3p, hsa-miR-3137, hsa-miR-3148, hsa-miR-3153, hsa-miR-3171, hsa-miR-32-3p, hsa-miR-323a-3p, hsa-miR-323b-3p, hsa-miR-338-3p, hsa-miR-421, hsa-miR-4288, hsa-miR-4458, hsa-miR-449c-3p, hsa-miR-4500, hsa-miR-520d-3p,
hsa-miR-524-3p, hsa-miR-548c-3p, hsa-miR-558, hsa-miR-632, hsa-miR-7-1-3p, hsa-miR-7-2-3p, hsa-miR-877-3p, hsa-miR-885-3p, hsa-miR-942-5p, hsa-miR-98-5p

microRNA set: CEBPD
